Organism: Homo sapiens
Source: Enrichr library Elsevier Pathway Collection
Set type: genes taking part in a curated pathway
Resource: http://www.transgene.ru/disease-pathways/

Genes (63):
- BCL10 (BCL10 immune signaling adaptor)
- CARD11 (caspase recruitment domain family member 11)
- CD247 (CD247 molecule)
- CD3D (CD3 delta subunit of T-cell receptor complex)
- CD3E (CD3 epsilon subunit of T-cell receptor complex)
- CD3G (CD3 gamma subunit of T-cell receptor complex)
- CD4 (CD4 molecule)
- CD86 (CD86 molecule)
- CTLA4 (cytotoxic T-lymphocyte associated protein 4)
- FCER1G (Fc epsilon receptor Ig)
- FOXP3 (forkhead box P3)
- FYN (FYN proto-oncogene, Src family tyrosine kinase)
- GAD2 (glutamate decarboxylase 2)
- GRAP2 (GRB2 related adaptor protein 2)
- GRB2 (growth factor receptor bound protein 2)
- IKBKE (inhibitor of nuclear factor kappa B kinase subunit epsilon)
- IL2 (interleukin 2)
- IL2RA (interleukin 2 receptor subunit alpha)
- IL2RB (interleukin 2 receptor subunit beta)
- IL2RG (interleukin 2 receptor subunit gamma)
- INS (insulin)
- IRAK1 (interleukin 1 receptor associated kinase 1)
- IRAK4 (interleukin 1 receptor associated kinase 4)
- ITPR1 (inositol 1,4,5-trisphosphate receptor type 1)
- JAK1 (Janus kinase 1)
- JAK3 (Janus kinase 3)
- LAT (linker for activation of T cells)
- LCK (LCK proto-oncogene, Src family tyrosine kinase)
- MALT1 (MALT1 paracaspase)
- MAP2K1 (mitogen-activated protein kinase kinase 1)
- MAP2K2 (mitogen-activated protein kinase kinase 2)
- MAP2K7 (mitogen-activated protein kinase kinase 7)
- MAP3K7 (mitogen-activated protein kinase kinase kinase 7)
- MAPK1 (mitogen-activated protein kinase 1)
- MAPK14 (mitogen-activated protein kinase 14)
- MAPK3 (mitogen-activated protein kinase 3)
- MAPK9 (mitogen-activated protein kinase 9)
- MYD88 (MYD88 innate immune signal transduction adaptor)
- NFKBIA (NFKB inhibitor alpha)
- PLCG1 (phospholipase C gamma 1)
- PRKCQ (protein kinase C theta)
- PTPN6 (protein tyrosine phosphatase non-receptor type 6)
- PTPRC (protein tyrosine phosphatase receptor type C)
- PTPRN (protein tyrosine phosphatase receptor type N)
- RAF1 (Raf-1 proto-oncogene, serine/threonine kinase)
- SLC30A8 (solute carrier family 30 member 8)
- SMAD3 (SMAD family member 3)
- SOS1 (SOS Ras/Rac guanine nucleotide exchange factor 1)
- STAT5A (signal transducer and activator of transcription 5A)
- TBK1 (TANK binding kinase 1)
- TGFB1 (transforming growth factor beta 1)
- TGFBR1 (transforming growth factor beta receptor 1)
- TGFBR2 (transforming growth factor beta receptor 2)
- TICAM1 (TIR domain containing adaptor molecule 1)
- TIRAP (TIR domain containing adaptor protein)
- TLR2 (toll like receptor 2)
- TLR3 (toll like receptor 3)
- TLR4 (toll like receptor 4)
- TLR9 (toll like receptor 9)
- TRA (T cell receptor alpha locus)
- TRAF6 (TNF receptor associated factor 6)
- TRB (T cell receptor beta locus)
- ZAP70 (zeta chain of T cell receptor associated protein kinase 70)

Gene set: TLR2 Signaling in Treg-Cell in Type 1 Diabetes (Animal Model)
